Organism: Homo sapiens
Source: Harmonizome dataset TISSUES Text-mining Tissue Protein Expression Evidence Scores
Set type: tissue
Association: protein-tissue associations from automated text-mining of biomedical literature
Measurement: association by text-mining

Genes (302):
CCK, GAST, TAC1, PPY, INS, GHRL, HTR3A, FOS, CCKAR, NPY, TRH, PYY, SST, CALCA, NPS, TRPV1, GCG, GRP, TH, SARS1, CHAT, FBXO17, LEP, KNG1, NTS,
MLN, VIP, GAL, RARS1, ACHE, CRH, TRPA1, CCNA2, TACR1, CCKBR, DBH, GHSR, PNMT, POMC, B4GALNT2, REN, CHRNA4, HTR1A, TACR2, CNR1, NPPA, PHGDH, BCS1L, SLC18A3, BCHE,
JMJD6, IL1B, ADCYAP1, TACR3, GLP1R, HCRT, MC4R, ACE, SDHC, AVP, CARTPT, GIP, MME, LEPR, SLC17A6, TRPC7, PDYN, SDHD, CGA, SDHB, CALB1, OPRM1, TNF, IAPP, BDNF,
AKAP10, P2RX2, KCNJ3, HDC, HRH2, REXO2, NPY2R, DRGX, AMY2A, CHRM2, MARCHF7, SOX10, B3GAT1, PRNP, P2RX3, BBS2, PMPCA, IGLL5, GABBR1, SLC16A7, AGRP, CALB2, GDNF, CANX, SLC6A19,
NGF, KCNJ5, HCRTR1, PTK7, HRH1, ATP12A, ATP4A, PNOC, MLNR, EDNRB, RIMS3, ETV3, DDC, RET, UCN, SCN5A, OXT, GAD2, DECR1, PSENEN, KCNK4, IL6, LBR, ALB, CHRM3,
CLEC2B, TRIP12, TRPM8, GRM8, PGLS, STAT3, NR1H4, GALR1, PRB3, BLOC1S6, CLEC3A, NTF3, NPR1, NUCB2, GCK, DNAH8, UFL1, CRHR1, CLEC10A, ABCC8, NF1, KCNQ1, EDN3, SEMA3A, GUCY2C,
ANK1, NTN1, CNOT2, CSN1S1, AMY1C, AMY1B, AMY1A, MPO, MC3R, NRTN, HMGB1, TRBC1, MECP2, SCTR, AKR1B1, PRR15, MAX, FOXR1, UCN2, PENK, MSTO1, CHGA, CRP, FFAR1, OXTR,
GPR119, MCHR1, PCLAF, HCN4, APOA4, HOXB5, JTB, ALLC, NPPC, KLK8, SLC5A4, NHLH2, NTF4, TPH1, CFD, GFAP, GAP43, IGLV1-51, SNCA, ADORA1, UCP2, PPARA, FOXN2, GRIN2D, FOXD3,
ADAD1, ASIC1, LRRC25, GAD1, PTGDS, SIM1, SLC17A7, GRM5, GRIN2C, ADRB1, PKDCC, STRN, SIX5, OXR1, POMP, NLE1, F9, SCG5, GRIA1, GRM4, MOB4, ASIC2, F2RL1, ADM, ARL6IP1,
ESR1, SLC2A2, OCLN, SDHAF2, SYP, SRL, ENO2, DUSP3, HCN2, NPR3, PELO, HCN3, SLC6A4, GNG2, KCNK2, APBB1, STRN4, HSFX2, HSFX1, SSTR2, NAA10, GPHN, MGAM, ADCY2, EDN1,
NF2, OPRL1, CD59, GHRH, SPG21, REXO1L1P, NPBWR1, EPX, SOCS3, KCNK9, TRPV2, NOS1, GLP2R, KCNT1, PEX19, NPPB, AGAP2, GRM7, PIR, VGF, ASCL1, GRIK3, PVALB, BCL2L11, DPP4,
SCN3A, MED15, TNFRSF1B, GDF5, PRLH, HAND2, SCN10A, CASP3, SCG2, PYGB, PYGL, NPW, GNAT3, PYGM, TRPM7, GRM1, SCN11A, AGT, GRIN2B, ADRA2B, KCNJ12, NAV2, GALR3, FRMD3, GFRA3,
SYN1, KCNMA1

Gene set: vagus nerve
Either of the 10th pair of cranial nerves that arise from the medulla and supply chiefly the viscera especially with autonomic sensory and motor fibers. (BRENDA Tissue and Enzyme Source Ontology, BTO_0003472)
